# histone demethylase activity

Organism: Homo sapiens
Source: Harmonizome dataset GO Molecular Function Annotations 2023
Set type: molecular function
Association: gene-molecular function associations from curated gene annotations
Measurement: association by literature curation

Catalysis of the removal of a methyl group from a histone. (Gene Ontology, GO_0032452)

Genes (30):
- FBXL19 (F-box and leucine rich repeat protein 19)
- HR (HR lysine demethylase and nuclear receptor corepressor)
- JARID2 (jumonji and AT-rich interaction domain containing 2)
- JMJD1C (jumonji domain containing 1C)
- JMJD6 (jumonji domain containing 6, arginine demethylase and lysine hydroxylase)
- KDM1A (lysine demethylase 1A)
- KDM1B (lysine demethylase 1B)
- KDM2A (lysine demethylase 2A)
- KDM2B (lysine demethylase 2B)
- KDM3A (lysine demethylase 3A)
- KDM3B (lysine demethylase 3B)
- KDM4A (lysine demethylase 4A)
- KDM4B (lysine demethylase 4B)
- KDM4C (lysine demethylase 4C)
- KDM4D (lysine demethylase 4D)
- KDM4E (lysine demethylase 4E)
- KDM5A (lysine demethylase 5A)
- KDM5B (lysine demethylase 5B)
- KDM5C (lysine demethylase 5C)
- KDM5D (lysine demethylase 5D)
- KDM6A (lysine demethylase 6A)
- KDM6B (lysine demethylase 6B)
- KDM7A (lysine demethylase 7A)
- KDM8 (lysine demethylase 8 (putative))
- LOC100129053
- PHF1 (PHD finger protein 1)
- PHF8 (PHD finger protein 8)
- RIOX1 (ribosomal oxygenase 1)
- RIOX2 (ribosomal oxygenase 2)
- UTY (ubiquitously transcribed tetratricopeptide repeat containing, Y-linked)

Link: http://amigo.geneontology.org/amigo/term/GO:0032452
